Organism: Homo sapiens
Source: Harmonizome dataset GO Biological Process Annotations 2015
Set type: biological process

Genes (282):
CRTC1, ATP1A2, KCNJ11, AKAP6, SLC29A1, GNA11, MECP2, CAV3, GLRX, NUP155, NTSR2, UBB, P2RX3, KCNK6, ABCB5, TUSC2, CNGA2, PTK2B, CASP1, CATSPER1, KCND2, DRD4, MEF2C, SCN1A, CNGA3,
KCNK9, SLC25A36, GRIN1, CNGA4, ASIC2, CASQ2, SCN10A, IL1RN, KCNQ3, NRXN1, KCNA5, ACTN2, ATXN1, CACNB4, UCN3, PARK7, PPP3CA, TPCN2, GNAQ, KCNK4, KCNH8, CHRND, CFTR, CATSPER3, POPDC3,
KCNE5, GHRL, SOD1, KCNK1, GJC1, CLIC1, SLC8B1, GPD1L, YWHAH, ATP1B2, SLC26A3, PSEN1, KCNH4, CACNA1D, GRIK5, CHRNA4, FGF12, KCNH7, DPP6, CACNA1B, SCN7A, NDUFS1, HCN2, KCNE3, ADIPOQ,
SLC1A6, GLRA1, GJA1, GJA5, CACNA1G, SCN11A, NEDD4L, AKAP9, KCNK18, CACNA1S, P2RX1, HCN3, MAPK8IP2, SCN1B, CNIH2, DLG1, CHRNB2, KCNK15, CHRNA3, BCO2, KCNA2, KCNK16, S1PR2, HTT, ATP2A2,
SLC34A1, BCL2L1, BAK1, MTMR2, EDN1, SCN9A, POPDC2, KCNK13, SEZ6, KCNH3, SCN4B, PINK1, NLGN3, TMEM266, GRIK1, NLGN4X, NPY2R, KCNE1, GRID2, STX1B, STOML2, SCN3B, GRIN2C, CHRNB1, ATP1B1,
XIRP1, CNGB3, RIMS4, KCNK3, BDNF, P2RX2, BEST2, NPFF, CUX2, PTEN, DMD, PMAIP1, SLC8A1, TAFA4, HCRT, KCNH6, DLD, CLN3, CNGB1, CACNA1F, CACNA1A, CHRNA6, UNC13B, CACNA1C, TRPM4,
CACNA1E, SLC25A33, PEX5L, GRIK2, SNCA, JUN, PANK2, SLC25A27, RELN, SCN2A, STX1A, KCNMB3, GRIK3, KCNMB4, CELF4, ANK2, NLGN1, NETO1, SLC26A5, KCNE2, FXYD1, SLC17A7, ABL1, ADCYAP1, P2RX7,
UCP2, KCNN4, RNF207, KCND3, PKP2, RIMS3, KCNJ10, SCN3A, RIMS1, GPER1, CNIH3, KCNMA1, TRDN, SCN5A, NEDD4, ATP1B3, BNIP3, KCNIP2, KCNK5, PIEZO1, ATP5IF1, SCN8A, CAV1, KCNH1, PLN,
NOS1AP, ATP1A4, SHANK1, HCN1, CACNB3, CATSPER2, BAX, WWP2, OPRM1, PRKCZ, KCNK2, PIAS3, KCNJ2, PYCR1, ANK3, RANGRF, TPCN1, SCN2B, EHD3, OPRD1, CACNG2, CACNA1I, CDK5, SRI, ATP1A1,
POPDC1, KCNA1, KCNH2, SLC9A1, GLRB, CACNG4, CHRNB4, CACNA1H, SNTA1, GJD2, HEBP2, IGSF9B, NALCN, SPART, GPR88, SCN4A, KIF5B, GRIN2B, CHRNA1, RTL10, BAD, NLGN2, RIMS2, CNGA1, ADORA1,
RAB3GAP1, KCNH5, PIEZO2, KCNK7, HCN4, ANO1, KCNQ1, DRD1, SHANK3, CHRNG, KCNK10, CHRNE, ARL6IP5, RYR2, NPPA, GRIN2A, P2RX4, KCNK12, ADRB1, LRRK2, DLG4, PRDX3, KCNC2, PID1, KCNK17,
BCL2, MYH14, PRELID1, KCNMB2, SOD2, CATSPER4, YWHAE

Gene set: regulation of membrane potential
Any process that modulates the establishment or extent of a membrane potential, the electric potential existing across any membrane arising from charges in the membrane itself and from the charges present in the media on either side of the membrane. (Gene Ontology, GO_0042391)
Link: http://amigo.geneontology.org/amigo/term/GO:0042391
